GO term: Golgi vesicle budding
Species: Macaca mulatta
Database: Gene Ontology annotations
Description: The evagination of the Golgi membrane, resulting in formation of a vesicle.
Identifier: GO:0048194
Synonyms: Golgi-derived vesicle budding
Parent terms: is a vesicle budding from membrane; part of Golgi vesicle transport
Child terms with annotated genes: Golgi transport vesicle coating (4)
Aspect: biological process
Evidence codes: IBA biological aspect of ancestor; IEA electronic annotation

Genes annotated directly (3):
- MYO18A (myosin XVIIIA): involved in, IEA
- GOLPH3 (golgi phosphoprotein 3): involved in, IBA; IEA
- GOLPH3L (golgi phosphoprotein 3 like): involved in, IBA

Further genes annotated to more specific terms (4):
ARFGAP2, ARFGAP3, GBF1, TMED9
